Organism: Mus musculus
Source: Enrichr library TRRUST Transcription Factors 2019
Set type: curated targets of a transcription factor
Resource: https://www.grnpedia.org/trrust/

Genes (20):
Dct Dmrt2 Fgfr4 Hes1 Itm2a Lbx2 Lef1 Met Mitf Msx2 Myf5 Myod1 Neurog2 Pou3f2 Mbp Spry1 St8sia2 Tgfb2 Tyrp1 Wnt1

Gene list: PAX3 mouse
